Category: Transcription: general machinery: RNA Pol II: TFIIA
Species: Caenorhabditis elegans
Database: WormCat

Genes (2):
- B0336.13 (Transcription initiation factor IIA small chain homolog)
- gtf-2A2 (Transcription initiation factor IIA subunit 2)
